DNA strand elongation
Xenopus laevis, Gene Ontology annotations

The DNA metabolic process in which an existing DNA strand is extended by activities including the addition of nucleotides to the 3' end of the strand.

Identifier: GO:0022616
Parent terms: is a DNA metabolic process
Child terms with annotated genes: DNA strand elongation involved in DNA replication (3)
Aspect: biological process
Evidence codes: IEA electronic annotation

Genes annotated directly (1):
- tert.L (telomerase reverse transcriptase L homeolog): acts upstream of or within, IEA

Further genes annotated to more specific terms (3):
dna2.S, pola1.S, rfc3.L
